Transcription factor: TRIB3 (tribbles pseudokinase 3)
Species: Homo sapiens
Database: TFLink, small- and large-scale evidence

Targets (2):
ATF4, SMAD3
